Phenotype: Epicanthus (part 2 of 2)
Species: Homo sapiens
Database: Human Phenotype Ontology gene annotations
Description: A fold of skin starting above the medial aspect of the upper eyelid and arching downward to cover, pass in front of and lateral to the medial canthus.
Identifier: HP:0000286
Synonyms: Epicanthal fold; Epicanthal folds; Epicanthic folds; Eye folds; Palpebronasal fold; Plica palpebronasalis
Parent terms: is a Abnormal eyelid morphology
Child terms with annotated genes: Epicanthus inversus (16)

Genes with this phenotype in their diseases, continued:
- MEGF8: MEGF8-related Carpenter syndrome (OMIM:614976, 4/5); Carpenter syndrome (ORPHA:65759, very frequent)
- METTL27: Williams syndrome (ORPHA:904, very frequent)
- MICU1: proximal myopathy with extrapyramidal signs (OMIM:615673, 1/1)
- MLXIPL: Williams-Beuren syndrome (OMIM:194050, frequent)
- MMP23B: 1p36 deletion syndrome (ORPHA:1606, frequent)
- MPC1: mitochondrial pyruvate carrier deficiency (OMIM:614741, occasional)
- MPLKIP: trichothiodystrophy 4, nonphotosensitive (OMIM:234050, occasional); Trichothiodystrophy (ORPHA:33364, occasional)
- MRPL12: combined oxidative phosphorylation deficiency 45 (OMIM:618951, 1/1)
- MSL2: Karayol-Borroto-Haghshenas neurodevelopmental syndrome (OMIM:620985, 3/26)
- MSL3 (MSL complex subunit 3): Basilicata-Akhtar syndrome (OMIM:301032, 9/16)
- MTSS2: intellectual developmental disorder with ocular anomalies and distinctive facial features (OMIM:620086, 4/4)
- MYCN (MYCN proto-oncogene, bHLH transcription factor): Feingold syndrome type 1 (OMIM:164280); Megalencephaly-Polydactyly Syndrome (OMIM:620748, 1/1)
- MYH3: Autosomal recessive multiple pterygium syndrome (ORPHA:2990, frequent); Freeman-Sheldon syndrome (OMIM:193700)
- MYMK: Carey-Fineman-Ziter syndrome 1 (OMIM:254940); Carey-Fineman-Ziter syndrome (ORPHA:1358, very frequent)
- MYMX (myomixer, myoblast fusion factor): Carey-Fineman-Ziter syndrome (ORPHA:1358, very frequent)
- NAA10: Ogden syndrome (OMIM:300855)
- NAA20: intellectual developmental disorder, autosomal recessive 73 (OMIM:619717, 1/5)
- NAA80: auroneurodental syndrome (OMIM:620830, 2/2)
- NALCN: Congenital limbs-face contractures-hypotonia-developmental delay syndrome (ORPHA:562528, occasional)
- NANS: spondyloepimetaphyseal dysplasia, Genevieve type (OMIM:610442)
- NBAS: short stature-optic atrophy-Pelger-Huët anomaly syndrome (OMIM:614800, 22/34)
- NBN: Nijmegen breakage syndrome (OMIM:251260, 2/11)
- NCDN: neurodevelopmental disorder with infantile epileptic spasms (OMIM:619373, 1/2)
- NCF1: Williams syndrome (ORPHA:904, very frequent)
- NDST1: intellectual developmental disorder, autosomal recessive 46 (OMIM:616116, 1/8)
- NELFA: Wolf-Hirschhorn syndrome (ORPHA:280, very frequent)
- NF1: Neurofibromatosis type 1 due to NF1 mutation or intragenic deletion (ORPHA:363700, occasional); Watson syndrome (OMIM:193520, 2/3); neurofibromatosis-Noonan syndrome (OMIM:601321, 12/22)
- NFIX: 19p13.3 microduplication syndrome (ORPHA:447980, frequent)
- NKX2-5: Deletion 5q35 syndrome (ORPHA:1627, frequent)
- NONO: Macrocephaly-intellectual disability-left ventricular non compaction syndrome (ORPHA:466791, occasional)
- NOTCH2 (notch receptor 2): acroosteolysis dominant type (OMIM:102500)
- NOTCH3: Lateral meningocele syndrome (ORPHA:2789, occasional)
- NR2F1: Optic atrophy-intellectual disability syndrome (ORPHA:401777, occasional); Bosch-Boonstra-Schaaf optic atrophy syndrome (OMIM:615722, 1/6)
- NRAS: Noonan syndrome 6 (OMIM:613224)
- NSD1: Deletion 5q35 syndrome (ORPHA:1627, frequent); Sotos syndrome (OMIM:117550, 1/1)
- NSD2 (nuclear receptor binding SET domain protein 2): Rauch-Steindl syndrome (OMIM:619695, 1/1); Wolf-Hirschhorn syndrome (OMIM:194190, frequent); Wolf-Hirschhorn syndrome (ORPHA:280, very frequent)
- NSDHL: CK syndrome (ORPHA:251383, very frequent); CK syndrome (OMIM:300831)
- NUP188: sandestig-stefanova syndrome (OMIM:618804, 2/2)
- NXN: Autosomal recessive Robinow syndrome (ORPHA:1507, frequent)
- OFD1: orofaciodigital syndrome I (OMIM:311200); Orofaciodigital syndrome type 1 (ORPHA:2750, occasional); Orofaciodigital syndrome type 6 (ORPHA:2754, frequent); 1 more
- OSGEP: Galloway-Mowat syndrome 3 (OMIM:617729)
- PAFAH1B1: Miller-Dieker syndrome (ORPHA:531, very frequent)
- PAH: Maternal phenylketonuria syndrome (ORPHA:2209, very rare)
- PAK2: Knobloch syndrome (ORPHA:1571, occasional)
- PALB2 (partner and localizer of BRCA2): Fanconi anemia complementation group N (OMIM:610832, 11/11); Fanconi anemia (ORPHA:84, occasional)
- PAN2: developmental delay with variable cardiac and renal congenital anomalies and dysmorphic facies (OMIM:621384, 1/1)
- PBX1: congenital anomalies of kidney and urinary tract syndrome with or without hearing loss, abnormal ears, or developmental delay (OMIM:617641)
- PCDHGC4: neurodevelopmental disorder with poor growth and skeletal anomalies (OMIM:619880, 2/19)
- PDE4D: Acrodysostosis (ORPHA:950, occasional)
- PDE6D: Orofaciodigital syndrome type 6 (ORPHA:2754, frequent)
- PDHX: pyruvate dehydrogenase E3-binding protein deficiency (OMIM:245349)
- PDPN (podoplanin): 1p36 deletion syndrome (ORPHA:1606, frequent)
- PEX1: peroxisome biogenesis disorder 1A (Zellweger) (OMIM:214100); peroxisome biogenesis disorder 1B (OMIM:601539); Zellweger syndrome (ORPHA:912, very frequent)
- PEX10: Zellweger syndrome (ORPHA:912, very frequent)
- PEX11B: Zellweger syndrome (ORPHA:912, very frequent)
- PEX12: Zellweger syndrome (ORPHA:912, very frequent)
- PEX13: Zellweger syndrome (ORPHA:912, very frequent)
- PEX14 (peroxisomal biogenesis factor 14): Zellweger syndrome (ORPHA:912, very frequent)
- PEX16: Zellweger syndrome (ORPHA:912, very frequent)
- PEX19: peroxisome biogenesis disorder 12A (Zellweger) (OMIM:614886, 1/1); Zellweger syndrome (ORPHA:912, very frequent)
- PEX2: peroxisome biogenesis disorder 5A (Zellweger) (OMIM:614866, 1/4); Zellweger syndrome (ORPHA:912, very frequent)
- PEX26: Zellweger syndrome (ORPHA:912, very frequent)
- PEX3: peroxisome biogenesis disorder 10A (Zellweger) (OMIM:614882); Zellweger syndrome (ORPHA:912, very frequent)
- PEX5: peroxisome biogenesis disorder 2A (Zellweger) (OMIM:214110); peroxisome biogenesis disorder 2B (OMIM:202370); Zellweger syndrome (ORPHA:912, very frequent)
- PEX6: Zellweger syndrome (ORPHA:912, very frequent)
- PGAP2: Hyperphosphatasia-intellectual disability syndrome (ORPHA:247262, occasional)
- PGAP3: Hyperphosphatasia-intellectual disability syndrome (ORPHA:247262, occasional)
- PGM2L1: neurodevelopmental disorder with hypotonia, dysmorphic facies, and skin abnormalities (OMIM:620191, 1/4)
- PHF21A: Potocki-Shaffer syndrome (ORPHA:52022, very frequent)
- PHIP: PHIP-related behavioral problems-intellectual disability-obesity-dysmorphic features syndrome (ORPHA:589905, occasional); PHIP-related behavioral problems-intellectual disability-obesity-dysmorphic features syndrome (OMIM:617991)
- PIEZO1: lymphatic malformation 6 (OMIM:616843, 3/10)
- PIEZO2: arthrogryposis- oculomotor limitation-electroretinal anomalies syndrome (OMIM:108145); Gordon syndrome (OMIM:114300); Marden-Walker syndrome (OMIM:248700)
- PIGG: Wolf-Hirschhorn syndrome (ORPHA:280, very frequent)
- PIGL: Hyperphosphatasia-intellectual disability syndrome (ORPHA:247262, occasional); CHIME syndrome (ORPHA:3474, very frequent); CHIME syndrome (OMIM:280000, 8/9)
- PIGN: Multiple congenital anomalies-hypotonia-seizures syndrome (ORPHA:280633, occasional); multiple congenital anomalies-hypotonia-seizures syndrome 1 (OMIM:614080)
- PIGO: Hyperphosphatasia-intellectual disability syndrome (ORPHA:247262, occasional)
- PIGU: glycosylphosphatidylinositol biosynthesis defect 21 (OMIM:618590, 1/5)
- PIGV: Hyperphosphatasia-intellectual disability syndrome (ORPHA:247262, occasional)
- PIGW: Hyperphosphatasia-intellectual disability syndrome (ORPHA:247262, occasional)
- PIGY: Hyperphosphatasia-intellectual disability syndrome (ORPHA:247262, occasional)
- PIK3C2A: Oculoskeletodental syndrome (ORPHA:557003, occasional); oculocerebrodental syndrome (OMIM:618440)
- PIK3CA: megalencephaly-capillary malformation-polymicrogyria syndrome (OMIM:602501)
- PIK3CD: Autosomal non-syndromic agammaglobulinemia (ORPHA:33110, occasional)
- PIK3R1 (phosphoinositide-3-kinase regulatory subunit 1): Autosomal non-syndromic agammaglobulinemia (ORPHA:33110, occasional)
- PLOD1: Ehlers-Danlos syndrome, kyphoscoliotic type 1 (OMIM:225400); Kyphoscoliotic Ehlers-Danlos syndrome due to lysyl hydroxylase 1 deficiency (ORPHA:1900, frequent)
- PLXND1: Moebius syndrome (ORPHA:570, occasional)
- PMM2: PMM2-CDG (ORPHA:79318, frequent)
- PNPLA6: Laurence-Moon syndrome (ORPHA:2377, occasional)
- POGZ: intellectual disability-microcephaly-strabismus-behavioral abnormalities syndrome (OMIM:616364, 17/25)
- POLR1A: acrofacial dysostosis Cincinnati type (OMIM:616462, 1/1)
- POLRMT: combined oxidative phosphorylation deficiency 55 (OMIM:619743, 1/8)
- POU3F3: snijders blok-fisher syndrome (OMIM:618604, 2/19)
- PPP1CB: Noonan syndrome-like disorder with loose anagen hair (ORPHA:2701, frequent); Noonan syndrome-like disorder with loose anagen hair 2 (OMIM:617506, 1/4)
- PPP1R12A: genitourinary and/or brain malformation syndrome (OMIM:618820, 1/12)
- PPP1R15B (protein phosphatase 1 regulatory subunit 15B): Primary microcephaly-mild intellectual disability-young-onset diabetes syndrome (ORPHA:391408, occasional); microcephaly, short stature, and impaired glucose metabolism 2 (OMIM:616817, occasional)
- PPP1R21: neurodevelopmental disorder with hypotonia, facial dysmorphism, and brain abnormalities (OMIM:619383, 1/3)
- PPP2CA: Houge-Janssens syndrome 3 (OMIM:618354, 1/16)
- PPP2R3C: gonadal dysgenesis, dysmorphic facies, retinal dystrophy, and myopathy (OMIM:618419, 4/4); XY type gonadal dysgenesis-associated anomalies syndrome (ORPHA:1770, frequent)
- PPP2R5C: Houge-Janssens syndrome 4 (OMIM:621185, 4/24)
- PQBP1: X-linked intellectual disability, Golabi-Ito-Hall type (ORPHA:93947, frequent); Renpenning syndrome (OMIM:309500, 4/12)
- PRDM13: cerebellar dysfunction, impaired intellectual development, and hypogonadotropic hypogonadism (OMIM:619761, 1/3); pontocerebellar hypoplasia, IIA 17 (OMIM:619909, 2/8)
- PRDM16: 1p36 deletion syndrome (ORPHA:1606, frequent)
- PREPL: Hypotonia-cystinuria syndrome (ORPHA:163690, frequent)
- PRKAR1A: Acrodysostosis 1 with or without hormone resistance (OMIM:101800); Acrodysostosis (ORPHA:950, occasional)
- PRKAR1B: Marbach-Schaaf neurodevelopmental syndrome (OMIM:619680, 2/6)
- PRKCZ: 1p36 deletion syndrome (ORPHA:1606, frequent)
- PRMT7: short stature-brachydactyly-obesity-global developmental delay syndrome (OMIM:617157, 1/6)
- PRORP: combined oxidative phosphorylation deficiency 54 (OMIM:619737, 1/8)
- PRPS1 (phosphoribosyl pyrophosphate synthetase 1): phosphoribosylpyrophosphate synthetase superactivity (OMIM:300661, 3/3)
- PTBP1 (polypyrimidine tract binding protein 1): STAD syndrome (OMIM:621495, 8/26)
- PTCH1 (patched 1): Gorlin syndrome (ORPHA:377, occasional); Monosomy 9q22.3 syndrome (ORPHA:77301, very frequent)
- PTCH2: Gorlin syndrome (ORPHA:377, occasional)
- PTEN (phosphatase and tensin homolog): macrocephaly-autism syndrome (OMIM:605309, 1/3)
- PTPMT1: neurodevelopmental disorder with ataxia and brain abnormalities (OMIM:621199, 2/6)
- PTPN11: LEOPARD syndrome 1 (OMIM:151100); Noonan syndrome 1 (OMIM:163950, 15/28)
- PUF60: 8q24.3 microdeletion syndrome (ORPHA:508488, frequent)
- PUM1: neurodevelopmental disorder with motor abnormalities, seizures, and facial dysmorphism (OMIM:620719, 2/5)
- PURA: PURA-related severe neonatal hypotonia-seizures-encephalopathy syndrome due to a point mutation (ORPHA:438216, occasional)
- PUS7: intellectual developmental disorder with abnormal behavior, microcephaly, and short stature (OMIM:618342)
- QARS1: diffuse cerebral and cerebellar atrophy - intractable seizures - progressive microcephaly syndrome (OMIM:615760, 2/3)
- RAB23: Carpenter syndrome (ORPHA:65759, very frequent); RAB23-related Carpenter syndrome (OMIM:201000)
- RAB3GAP2: Martsolf syndrome 1 (OMIM:212720)
- RAD51: Fanconi anemia (ORPHA:84, occasional)
- RAD51C: Fanconi anemia (ORPHA:84, occasional)
- RAF1: LEOPARD syndrome 2 (OMIM:611554); Noonan syndrome 5 (OMIM:611553, 13/23)
- RALA: Hiatt-Neu-Cooper neurodevelopmental syndrome (OMIM:619311)
- RAP1B: thrombocytopenia 11 with multiple congenital anomalies and dysmorphic facies (OMIM:620654, 1/5)
- RB1: Monosomy 13q14 syndrome (ORPHA:1587, frequent)
- RBSN (rabenosyn, RAB effector): congenital myelofibrosis with anemia, neutropenia, developmental delay, and ocular abnormalities (OMIM:620939, 1/3)
- RECQL4: Baller-Gerold syndrome (OMIM:218600); Rothmund-Thomson syndrome type 2 (OMIM:268400, 3/3); Baller-Gerold syndrome (ORPHA:1225, occasional)
- REL: 2p15p16.1 microdeletion syndrome (ORPHA:261349, very frequent)
- RERE: 1p36 deletion syndrome (ORPHA:1606, frequent); RERE-related neurodevelopmental syndrome (ORPHA:494344, occasional); neurodevelopmental disorder with or without anomalies of the brain, eye, or heart (OMIM:616975, 2/10)
- RET: Renal agenesis, bilateral (ORPHA:1848, very frequent)
- REV3L: Moebius syndrome (ORPHA:570, occasional)
- RFC2: Williams syndrome (ORPHA:904, very frequent)
- RFWD3: Fanconi anemia (ORPHA:84, occasional)
- RFX7: intellectual developmental disorder, autosomal dominant 71, with behavioral abnormalities (OMIM:620330, 2/14)
- RHOBTB2: developmental and epileptic encephalopathy, 64 (OMIM:618004, 2/10)
- RIC1: Catifa syndrome (OMIM:618761, 4/8)
- RIN2: RIN2 syndrome (OMIM:613075, 1/1)
- RIT1: Noonan syndrome 8 (OMIM:615355, 4/6)
- RMRP: Cartilage-hair hypoplasia (ORPHA:175, occasional)
- RNF113A: Trichothiodystrophy (ORPHA:33364, occasional)
- RNU2-2: developmental and epileptic encephalopathy 119 (OMIM:621304, 2/2)
- RNU4-2: neurodevelopmental disorder with hypotonia, brain anomalies, distinctive facies, and absent language (OMIM:620851, 13/20)
- ROR2: Autosomal recessive Robinow syndrome (ORPHA:1507, frequent); autosomal recessive Robinow syndrome (OMIM:268310, 7/22)
- RPL10: intellectual developmental disorder, X-linked, syndromic 35 (OMIM:300998, 1/4); X-linked intellectual disability-cerebellar hypoplasia-spondylo-epiphyseal dysplasia syndrome (ORPHA:459070, occasional)
- RPL11: Diamond-Blackfan anemia (ORPHA:124, very rare)
- RPL15: Diamond-Blackfan anemia (ORPHA:124, very rare)
- RPL17: Diamond-Blackfan anemia 22 (OMIM:621262, 1/1)
- RPL18: Diamond-Blackfan anemia (ORPHA:124, very rare)
- RPL26: Diamond-Blackfan anemia (ORPHA:124, very rare)
- RPL27: Diamond-Blackfan anemia (ORPHA:124, very rare)
- RPL31: Diamond-Blackfan anemia (ORPHA:124, very rare)
- RPL35: Diamond-Blackfan anemia (ORPHA:124, very rare)
- RPL35A: Diamond-Blackfan anemia (ORPHA:124, very rare)
- RPL5: Diamond-Blackfan anemia (ORPHA:124, very rare)
- RPL8: Diamond-Blackfan anemia (ORPHA:124, very rare)
- RPL9: Diamond-Blackfan anemia (ORPHA:124, very rare)
- RPS10: Diamond-Blackfan anemia (ORPHA:124, very rare)
- RPS15A: Diamond-Blackfan anemia (ORPHA:124, very rare)
- RPS17: Diamond-Blackfan anemia (ORPHA:124, very rare)
- RPS19: Diamond-Blackfan anemia (ORPHA:124, very rare); Diamond-Blackfan anemia 1 (OMIM:105650, 3/60)
- RPS20: Diamond-Blackfan anemia (ORPHA:124, very rare)
- RPS23 (ribosomal protein S23): brachycephaly, trichomegaly, and developmental delay (OMIM:617412, 2/2)
- RPS24: Diamond-Blackfan anemia (ORPHA:124, very rare)
- RPS26: Diamond-Blackfan anemia (ORPHA:124, very rare)
- RPS27: Diamond-Blackfan anemia (ORPHA:124, very rare)
- RPS28: Diamond-Blackfan anemia (ORPHA:124, very rare); Diamond-Blackfan anemia 15 with mandibulofacial dysostosis (OMIM:606164)
- RPS29: Diamond-Blackfan anemia (ORPHA:124, very rare)
- RPS6KA3: Coffin-Lowry syndrome (ORPHA:192, very frequent)
- RPS7: Diamond-Blackfan anemia (ORPHA:124, very rare)
- RREB1: 22q11.2 deletion syndrome (ORPHA:567, very frequent)
- RSPRY1: Progressive spondyloepimetaphyseal dysplasia-short stature-short fourth metatarsals-intellectual disability syndrome (ORPHA:457395, very frequent); progressive spondyloepimetaphyseal dysplasia-short stature-short fourth metatarsals-intellectual disability syndrome (OMIM:616723, 1/1)
- RTL1: Kagami-Ogata syndrome due to paternal uniparental disomy of chromosome 14 (ORPHA:96334, occasional); Kagami-Ogata syndrome due to maternal 14q32.2 microdeletion (ORPHA:254528, occasional)
- RYR1: Benign Samaritan congenital myopathy (ORPHA:324581, very frequent)
- RYR3: congenital myopathy 20 (OMIM:620310, 1/2)
- SALL4: Acro-renal-ocular syndrome (ORPHA:959, occasional); Duane-radial ray syndrome (OMIM:607323)
- SC5D: Lathosterolosis (ORPHA:46059, frequent); lathosterolosis (OMIM:607330, 1/1)
- SCAF4: Fliedner-Zweier syndrome (OMIM:620511, 1/10)
- SCN4A: Myotonia permanens (ORPHA:99735, occasional)
- SCNM1: orofaciodigital syndrome 19 (OMIM:620107, 3/4)
- SEC24C: 22q11.2 deletion syndrome (ORPHA:567, very frequent)
- SEMA3E: CHARGE syndrome (ORPHA:138, occasional)
- SEMA5A: Monosomy 5p syndrome (ORPHA:281, very frequent)
- SEPTIN9: Neuralgic amyotrophy (ORPHA:2901, occasional); amyotrophic neuralgia (OMIM:162100)
- SETD1A: neurodevelopmental disorder with speech impairment and dysmorphic facies (OMIM:619056, 7/15)
- SETD5: Distal deletion 3p syndrome (ORPHA:1620, frequent)
- SHANK3: Phelan-McDermid syndrome (OMIM:606232, 4/13)
- SHOC2: Noonan syndrome-like disorder with loose anagen hair (ORPHA:2701, frequent); Noonan syndrome-like disorder with loose anagen hair 1 (OMIM:607721, 5/8)
- SHROOM4: X-linked intellectual disability, Stocco Dos Santos type (ORPHA:85288, frequent)
- SIAH1: Buratti-Harel syndrome (OMIM:619314, 4/5)
- SIN3A: chromosome 15q24 deletion syndrome (OMIM:613406, 5/11); 15q24 microdeletion syndrome (ORPHA:94065, frequent)
- SKI: 1p36 deletion syndrome (ORPHA:1606, frequent)
- SLC13A1: hyposulfatemia with skeletal dysplasia (OMIM:621654, 1/1)
- SLC17A5: free sialic acid storage disease, infantile form (OMIM:269920)
- SLC25A24 (solute carrier family 25 member 24): Progeroid syndrome, Petty type (ORPHA:2963, very frequent)
- SLC26A2: Atelosteogenesis type II (ORPHA:56304, occasional)
- SLC35A2: SLC35A2-congenital disorder of glycosylation (OMIM:300896, 2/3)
- SLC3A1: Hypotonia-cystinuria syndrome (ORPHA:163690, frequent)
- SLC6A1: Proximal 3p25.3 microdeletion syndrome (ORPHA:435638, occasional)
- SLC6A11: Proximal 3p25.3 microdeletion syndrome (ORPHA:435638, occasional)
- SLX4 (SLX4 structure-specific endonuclease subunit): Fanconi anemia (ORPHA:84, occasional)
- SMARCA2: blepharophimosis-impaired intellectual development syndrome (OMIM:619293, 14/14)
- SMC3: Cornelia de Lange syndrome 3 (OMIM:610759, 2/3)
- SMC5: Atelis syndrome 2 (OMIM:620185, 1/4)
- SMPD4: neurodevelopmental disorder with microcephaly, arthrogryposis, and structural brain anomalies (OMIM:618622, 5/21)
- SNRPB (small nuclear ribonucleoprotein polypeptides B and B1): cerebrocostomandibular syndrome (OMIM:117650)
- SNX14: autosomal recessive spinocerebellar ataxia 20 (OMIM:616354)
- SON: ZTTK syndrome (ORPHA:500150, occasional); ZTTK syndrome (OMIM:617140, 4/8)
- SOS1 (SOS Ras/Rac guanine nucleotide exchange factor 1): Noonan syndrome 4 (OMIM:610733, 1/1)
- SOX18: hypotrichosis-lymphedema-telangiectasia-renal defect syndrome (OMIM:137940)
- SOX4 (SRY-box transcription factor 4): Coffin-Siris syndrome 10 (OMIM:618506, 2/4)
- SOX5: Lamb-Shaffer syndrome (OMIM:616803)
- SOX9: campomelic dysplasia (OMIM:114290, 1/5)
- SPART: Autosomal recessive spastic paraplegia type 20 (ORPHA:101000, occasional)
- SPEN: 1p36 deletion syndrome (ORPHA:1606, frequent); Radio-Tartaglia syndrome (OMIM:619312, 11/32)
- SPI1: Autosomal non-syndromic agammaglobulinemia (ORPHA:33110, occasional)
- SPOP (speckle type BTB/POZ protein): neurodevelopmental disorder with microcephaly and dysmorphic facies (OMIM:618828, 1/2)
- SPRED1: Legius syndrome (OMIM:611431)
- SPRED2: Noonan syndrome 14 (OMIM:619745, 2/4)
- SRCAP: developmental delay, hypotonia, musculoskeletal defects, and behavioral abnormalities (OMIM:619595)
- SRRM2: intellectual developmental disorder, autosomal dominant 72 (OMIM:620439, 3/22)
- SRY: 45,X/46,XY mixed gonadal dysgenesis (ORPHA:1772, occasional)
- STAG2: Xq25 microduplication syndrome (ORPHA:521258, frequent)
- STX1A: Williams syndrome (ORPHA:904, very frequent)
- SUFU: Gorlin syndrome (ORPHA:377, occasional)
- SUPT16H: neurodevelopmental disorder with dysmorphic facies and thin corpus callosum (OMIM:619480, 1/5); 14q11.2 microduplication syndrome (ORPHA:261229, occasional)
- SVBP: neurodevelopmental disorder with ataxia, hypotonia, and microcephaly (OMIM:618569, 1/8)
- SYT1: infantile hypotonia-oculomotor anomalies-hyperkinetic movements-developmental delay syndrome (OMIM:618218); Infantile hypotonia-oculomotor anomalies-hyperkinetic movements-developmental delay syndrome (ORPHA:522077, occasional)
- TAF1: X-linked intellectual disability-global development delay-facial dysmorphism-sacral caudal remnant syndrome (ORPHA:480907, occasional)
- TARS1: Trichothiodystrophy (ORPHA:33364, occasional)
- TASP1: Suleiman-El-Hattab syndrome (OMIM:618950, 4/4)
- TBC1D24: DOORS syndrome (ORPHA:79500, frequent); DOORS syndrome (OMIM:220500, 8/19)
- TBCB (tubulin folding cofactor B): neurodevelopmental disorder with behavioral abnormalities and childhood-onset spastic paraplegia (OMIM:621382, 1/8)
- TBCK: hypotonia, infantile, with psychomotor retardation and characteristic facies 3 (OMIM:616900, 2/15); TBCK-related encephalopathy-severe hypotonia-craniofacial dysmorphism syndrome (ORPHA:488632, occasional)
- TBL2: Williams syndrome (ORPHA:904, very frequent)
- TBX1: 22q11.2 deletion syndrome (ORPHA:567, very frequent); 22q11.2 duplication syndrome (ORPHA:1727, frequent)
- TBX2: vertebral anomalies and variable endocrine and T-cell dysfunction (OMIM:618223, 3/4)
- TBX22: Abruzzo-Erickson syndrome (ORPHA:921, occasional)
- TBX4: 17q23.1q23.2 microdeletion syndrome (ORPHA:261279, occasional)
- TCF20: developmental delay with variable intellectual impairment and behavioral abnormalities (OMIM:618430)
- TCF3: Autosomal non-syndromic agammaglobulinemia (ORPHA:33110, occasional)
- TCTN3: orofaciodigital syndrome IV (OMIM:258860); Orofaciodigital syndrome type 6 (ORPHA:2754, frequent)
- TEFM: combined oxidative phosphorylation deficiency 58 (OMIM:620451, 3/7)
- TFE3: intellectual developmental disorder, X-linked, syndromic, with pigmentary mosaicism and coarse facies (OMIM:301066, 1/2)
- THOC6: THOC6-related developmental delay-microcephaly-facial dysmorphism syndrome (ORPHA:363444, frequent)
- THUMPD1: neurodevelopmental disorder with speech delay and variable ocular anomalies (OMIM:619989)
- TLK2: intellectual developmental disorder, autosomal dominant 57 (OMIM:618050, 1/2)
- TMCO1: craniofacial dysmorphism, skeletal anomalies, and impaired intellectual development 1 (OMIM:213980); Cerebrofaciothoracic dysplasia (ORPHA:1394, frequent)
- TMEM147 (transmembrane protein 147): neurodevelopmental disorder with facial dysmorphism, absent language, and pseudo-pelger-huet anomaly (OMIM:620075, 9/22)
- TMEM216: Orofaciodigital syndrome type 6 (ORPHA:2754, frequent)
- TMEM231: Orofaciodigital syndrome type 6 (ORPHA:2754, frequent)
- TMEM237: Joubert syndrome 14 (OMIM:614424)
- TMEM270: Williams syndrome (ORPHA:904, very frequent)
- TMEM53 (transmembrane protein 53): craniotubular dysplasia, Ikegawa type (OMIM:619727, 2/5)
- TOE1 (target of EGR1, exonuclease): Pontocerebellar hypoplasia type 7 (ORPHA:284339, frequent); pontocerebellar hypoplasia type 7 (OMIM:614969, 1/13)
- TONSL: SPONASTRIME dysplasia (ORPHA:93357, occasional)
- TOP2B: B-cell immunodeficiency, distal limb anomalies, and urogenital malformations (OMIM:609296, 2/5)
- TOPORS: Orofaciodigital syndrome type 6 (ORPHA:2754, frequent)
- TPRKB: Galloway-Mowat syndrome 5 (OMIM:617731, 1/1)
- TRAF7: cardiac, facial, and digital anomalies with developmental delay (OMIM:618164, 25/49)
- TRAPPC9: Intellectual disability-obesity-brain malformations-facial dysmorphism syndrome (ORPHA:352530, frequent)
- TRIM33: Dislocation of the hip-dysmorphism syndrome (ORPHA:2412, frequent)
- TRIO: intellectual developmental disorder, autosomal dominant 44, with microcephaly (OMIM:617061, 1/14); Micrognathia-recurrent infections-behavioral abnormalities-mild intellectual disability syndrome (ORPHA:476126, occasional)
- TRIP12: Clark-Baraitser syndrome (OMIM:617752, 4/16)
- TRIP13: Mosaic variegated aneuploidy syndrome (ORPHA:1052, very frequent)
- TRMT10A: Primary microcephaly-mild intellectual disability-young-onset diabetes syndrome (ORPHA:391408, occasional)
- TRRAP: developmental delay with or without dysmorphic facies and autism (OMIM:618454)
- TSR2: Diamond-Blackfan anemia (ORPHA:124, very rare)
- TUBB: skin creases, congenital symmetric circumferential, 1 (OMIM:156610, 3/3); Multiple benign circumferential skin creases on limbs (ORPHA:2505, occasional)
- TUBB3 (tubulin beta 3 class III): Cortical dysgenesis with pontocerebellar hypoplasia due to TUBB3 mutation (ORPHA:300570, occasional)
- TWIST1: Saethre-Chotzen syndrome (ORPHA:794, occasional)
- TWIST2: Focal facial dermal dysplasia type III (ORPHA:1807, frequent); focal facial dermal dysplasia type III (OMIM:227260, 8/13)
- UBAP2L: neurodevelopmental disorder with impaired language, behavioral abnormalities, and dysmorphic facies (OMIM:620494, 2/2)
- UBE2T: Fanconi anemia (ORPHA:84, occasional)
- UBE3A: 15q11q13 microduplication syndrome (ORPHA:238446, occasional)
- UBE3B: Oculocerebrofacial syndrome, Kaufman type (ORPHA:2707, frequent); oculocerebrofacial syndrome, Kaufman type (OMIM:244450)
- UBE4B: 1p36 deletion syndrome (ORPHA:1606, frequent)
- UBR5: neurodevelopmental disorder with speech delay and behavioral abnormalities (OMIM:621372, 2/2)
- UFC1: neurodevelopmental disorder with spasticity and poor growth (OMIM:618076, 1/8)
- UFD1: 22q11.2 deletion syndrome (ORPHA:567, very frequent)
- UGDH: developmental and epileptic encephalopathy, 84 (OMIM:618792, 3/30)
- UGP2: developmental and epileptic encephalopathy, 83 (OMIM:618744, 1/15)
- UHRF1: ICF syndrome (ORPHA:2268, occasional)
- UNC80: hypotonia, infantile, with psychomotor retardation and characteristic facies 2 (OMIM:616801)
- UQCC2: mitochondrial complex III deficiency nuclear type 7 (OMIM:615824, 1/1)
- VDR: vitamin D-dependent rickets, type 2A (OMIM:277440, 1/1)
- VPS33A (VPS33A core subunit of CORVET and HOPS complexes): mucopolysaccharidosis-plus syndrome (OMIM:617303, 13/13); Mucopolysaccharidosis-like syndrome with congenital heart defects and hematopoietic disorders (ORPHA:505248, occasional)
- VPS37D: Williams syndrome (ORPHA:904, very frequent)
- VPS51: pontocerebellar hypoplasia, type 13 (OMIM:618606, 1/1)
- VPS53: pontocerebellar hypoplasia type 2E (OMIM:615851, 2/2)
- WAC: Facial dysmorphism-developmental delay-behavioral abnormalities syndrome due to WAC point mutation (ORPHA:466950, occasional)
- WBP4: NEURODEVELOPMENTAL DISORDER WITH HYPOTONIA, FEEDING DIFFICULTIES, FACIAL DYSMORPHISM, AND BRAIN ABNORMALITIES (OMIM:620852, 2/8)
- WDR19: cranioectodermal dysplasia 4 (OMIM:614378, 1/2); Cranioectodermal dysplasia (ORPHA:1515, very frequent)
- WDR35: cranioectodermal dysplasia 2 (OMIM:613610); Short rib-polydactyly syndrome, Verma-Naumoff type (ORPHA:93271, frequent); Cranioectodermal dysplasia (ORPHA:1515, very frequent); 1 more
- WDR37: neurooculocardiogenitourinary syndrome (OMIM:618652, 2/5)
- WDR4: Galloway-Mowat syndrome 6 (OMIM:618347, 2/3)
- WDR73: Galloway-Mowat syndrome 1 (OMIM:251300)
- WDR83OS (WD repeat domain 83 opposite strand): neurodevelopmental disorder with variable familial hypercholanemia (OMIM:621016, 2/14)
- WHCR: Wolf-Hirschhorn syndrome (OMIM:194190, frequent)
- WNK3: Prieto syndrome (OMIM:309610)
- WNT5A: autosomal dominant Robinow syndrome 1 (OMIM:180700, 3/6); Autosomal dominant Robinow syndrome (ORPHA:3107, frequent)
- WNT7A: phocomelia, Schinzel type (OMIM:276820)
- WNT9B: Renal agenesis, bilateral (ORPHA:1848, very frequent)
- WT1: Denys-Drash syndrome (OMIM:194080, 1/1)
- WWOX: developmental and epileptic encephalopathy, 28 (OMIM:616211, 1/1)
- XPO1: 2p15p16.1 microdeletion syndrome (ORPHA:261349, very frequent)
- XRCC2: Fanconi anemia (ORPHA:84, occasional)
- XYLT1: Desbuquois dysplasia 2 (OMIM:615777, 1/7)
- YARS1 (tyrosyl-tRNA synthetase 1): neurologic, endocrine, and pancreatic disease, multisystem, infantile-onset 2 (OMIM:619418, 1/2)
- YWHAE: Miller-Dieker syndrome (ORPHA:531, very frequent)
- ZBTB18: intellectual developmental disorder, autosomal dominant 22 (OMIM:612337); Distal deletion 1q syndrome (ORPHA:36367, very frequent)
- ZBTB20: Primrose syndrome (OMIM:259050, 5/6)
- ZBTB24: immunodeficiency-centromeric instability-facial anomalies syndrome 2 (OMIM:614069); ICF syndrome (ORPHA:2268, occasional)
- ZEB2: Mowat-Wilson syndrome due to a ZEB2 point mutation (ORPHA:261552, very rare)
- ZFX: intellectual developmental disorder, X-linked, syndromic 37 (OMIM:301118, 6/18)
- ZMIZ1: neurodevelopmental disorder with dysmorphic facies and distal skeletal anomalies (OMIM:618659)
- ZMYM2: neurodevelopmental-craniofacial syndrome with variable renal and cardiac abnormalities (OMIM:619522, 6/19)
- ZNF148: global developmental delay, absent or hypoplastic corpus callosum, and dysmorphic facies (OMIM:617260, 4/4)
- ZNF292: intellectual developmental disorder, autosomal dominant 64 (OMIM:619188, 1/15)
- ZNF407: short stature, impaired intellectual development, microcephaly, hypotonia, and ocular anomalies (OMIM:619557, 2/2)
- ZNF462: Weiss-Kruszka Syndrome (ORPHA:502430, frequent); Weiss-Kruszka syndrome (OMIM:618619, 11/24)
- ZNF469: brittle cornea syndrome 1 (OMIM:229200)
- ZNHIT3: PEHO syndrome (OMIM:260565); PEHO syndrome (ORPHA:2836, very frequent)
- ZSCAN10 (zinc finger and SCAN domain containing 10): otofacial neurodevelopmental syndrome (OMIM:620910, 2/7)

Genes in whose patients this phenotype was looked for and not seen (1):
- BRAF : Noonan syndrome 7 (OMIM:613706, 0/5)

Further genes annotated to more specific terms (10):
CDC42BPB, COLEC10, COLEC11, FOXL2, HUWE1, KAT6B, MASP1, MKS1, PAX3, SIX2
